Transcription factor: ZNF616 (zinc finger protein 616)
Species: Homo sapiens
Database: ChEA3, GTEx co-expression library
Content: the 300 genes whose expression follows the factor's most closely across GTEx samples

Co-expressed genes (300):
ZNF836, ZNF765, ZNF225, SCARB1, CIMIP2B, ETAA1, ZNF234, ZNF845, FDX1, AASDH, BTN2A3P, SLC30A6, LDAH, LRRC58, ZNF284, HELQ, CYP11B1, PSMD5, TRIM4, PPIAP46, EIF2S3, MINPP1, RBM43, RARS2, TMEM218,
PRRC1, ZNF275, CDK4, CYB5R5, HFE, SOAT1, WDR5B, LINC01502, TICAM2, BLOC1S5, ZKSCAN3, ZNF619, SLC8B1, FBXL4, ZNF813, EIF3E, SCAP, HPS3, DPH5, BCDIN3D, ZNF665, ZNF28, ZNF180, AP3M1, SEC31A,
ZNF45, TMEM138, WARS2, CYP21A1P, WASHC4, FPGT, VESTAR, ZNF816, KLHL9, SEC11A, MED17, MTAP, CYP11A1, PAXIP1-AS2, SLC10A7, CYP21A2, TAF2, ZNF557, TIGD6, ARSK, ALG2, MOB4, SLC30A5, TBC1D8B, CYP17A1-AS1,
OSTC, NOL8, C6orf120, EIF2D, TBC1D23, TRIP11, KCNK3, ZNF268, NANP, MC2R, TAF1A, UTP23, SSR2, EIF3M, ZNF75D, TMEM39A, FAM111A-DT, GALK2, ZMYM1, LINC01807, NOB1, ZC3HAV1L, TRIM5, LINC02363, ZNF468,
MCFD2, DTWD1, ZCCHC9, TAMM41, STT3A, IREB2, ZNF852, ARMCX6, TRPM7, SLC35F5, COPB1, ZNF623, CWC22, ELMOD2, FBXO22, ZZZ3, PDS5A, BIRC2, MORC4, ZNF718, CCDC134, TRAPPC11, WDR89, PRKD3, RAB9A,
PHF6, ALG10B, MOCOS, RPL17, RPL23, CYP20A1, ELOA-AS1, ZNF701, RACK1, ALG10, RARRES2, SLC47A1, PARP16, C2CD2, PRIMPOL, LNCTAM34A, RFC1, SNHG25, EIF4B, EVI5L, BET1, ALAS1, SPTY2D1, ZKSCAN7, SNORA59B,
STAR, FAM114A1, ZNF224, INVS, TMEM200A, RFT1, ARNT, ECE1, FAM156B, C5orf15, LATS1, TGDS, YME1L1, NONO, CLRN1, HSD3B2, TEFM, ALG11, WDR75, ATR, LINC02691, SLC16A9, MTERF1, TMX1, ZNF699,
GTF2E2, SLFN12, FCF1, ZSCAN22, KTN1-AS1, ZNF526, DDX55, FSAF1, PABPC5, SNHG29, SSR1, GCC2-AS1, YIPF5, TMEM68, GLMP, CCDC92, EDA2R, ZNF561, COX10-DT, DUSP16, DPAGT1, SMARCAL1, RPL7A, MAGOHB, WDR36,
ICE2, FNDC3B, ERN1, HERC4, DAB2, EBPL, VIRMA, ERGIC1, PHB2, PARP11, ZNF550, MAP3K15, HOXA5, ZSCAN20, GTF3C3, RPL5, RPL36, FAM120A, HOXC6, POLR1E, RPL6, HSPD1, TM9SF1, RMND1, METTL18,
PIGF, SLX4IP, SRP72, TSPAN10, MED12, INTS4, ZNF322, GDI2, ATF1, PUS10, PGGT1B, APEX1, ZNF850, GNS, YARS2, GORAB, AIRIM, JAGN1, RPL29, SMAD5, RSL1D1, TMEM18, FAS, ZNF625, POGLUT1,
QTRT2, TTC27, FBXW8, RXFP3, MGARP, FDXR, KDM4A, MITD1, STAG1, MGAT2, HSCB, ZNF347, ZNF221, BST2, SKP2, ZNF280A, GAS5, ZNF691, TIRAP, COA4, MRE11, NAP1L4, UMPS, ELAC1, ZSCAN23,
SIKE1, ZNF283, LYSMD3, EEF1A1, TMCC1-DT, PKN2, SEC23IP, ARCN1, FBXO48, LMAN1, PVT1, UTP14A, TRAM1, POGLUT2, RPS15A, RPS17, AOX1, RBBP7, COPB2, TBX3, TMEM187, XRN2, ZNF558, RER1, ZCCHC7
